Organism: Homo sapiens
Source: Enrichr library DepMap CRISPR GeneDependency CellLines 2023
Set type: genes whose CRISPR knockout reduces the fitness of a cancer cell line
Resource: https://depmap.org/

Genes (507):
NDUFA1, IRF2BP2, LAMTOR4, POC1A, SETD2, FLII, TLCD1, TM2D2, CMIP, PTBP1, CARS2, NDUFB8, VPS35L, BLM, XRCC2, MRPL46, FBXO11, STK40, MAP3K11, GJA3, FAM229A, TWF1, BIRC2, MBTPS2, RBM10,
QRSL1, SCNM1, COP1, IGF1R, AXIN1, UBE2V1, NDUFB6, KMT5B, PPA2, ATP5ME, NARS2, SLC25A26, ILK, MRPL1, ATG3, C1QBP, POLR1G, GLMN, POLG2, GPI, CARM1, DNAJB6, MRPS27, CABP4, DPPA5,
CNPY2, PDCD6, PHF20, RAB34, MRPL15, EIF3L, EPC1, EAF1, KATNB1, GATB, CS, TMEM41B, EHMT2, ZNF622, EDC4, ZNF143, STN1, BIRC6, OR1E2, MUC20, PRRC2A, GADD45GIP1, MRPL54, TRIM28, NDUFA13,
CASC3, MRPL58, NDUFB4, KLF10, STXBP3, MUS81, MT2A, SSR2, YPEL3, TCERG1, GET1, TEDC2, SLC25A51, SCYL1, YPEL1, CCDC12, GPATCH1, PROCA1, NCOA4, PSMG1, MRPS25, POLR2M, BBS1, TADA2A, NDUFA6,
TPCN2, CHCHD3, H2BC3, SNAI2, POLG, WDR83OS, NDUFS2, MRPL16, RHOD, NDUFB11, FBXL6, RABIF, DPH1, PXN, COXFA4, RBSN, TIMM17A, EPC2, CEPT1, LRRN4CL, CDK2AP2, VOPP1, HEMK2, NME2, SSBP3,
ABHD11, SGO2, MYBL2, BRMS1, MRPL47, AIFM1, EARS2, PARS2, MYRF, TAFAZZIN, GFM1, ARID2, NAALADL1, KIAA1143, NSUN4, GNL1, CIT, MRPS18B, TSLIG3B, NDUFV1, CCDC88B, SSX3, HSPA14, MRPS17, DARS2,
RELA, STRC, MRPS9, FASN, WDR26, HSPA13, CSDE1, MSL1, MRPS30, ARHGEF7, FADD, CEP295, NCKAP1, ANKRD11, ANKRD49, SAMD4B, INHBE, RARS2, DPH5, CFAP77, PRDM10, GON4L, INTS14, OST4, RMI2,
WWTR1, SNAP29, ADAT3, CENPX, CTNNA1, H2AC25, H2AC7, UQCC3, VPS53, PNKP, MRE11, NAA30, ENO1, KIF22, PRORP, ARMC5, NCOR1, TEAD3, TIMM8A, ZC3H13, RAF1, NDUFS1, TLN1, TRAF2, ANAPC13,
DROSHA, CCDC22, GATAD2A, LUC7L2, CUL2, SOX2, HSD17B12, NR2C2AP, WDR4, ITGB1, RNASEH1, NDUFA2, BLTP2, TIPARP, COASY, OR7G2, WDR73, DCTN1, P2RY6, ICE2, TGIF1, MRPL44, PIK3R4, CD2BP2, WARS2,
NRAS, TFAP4, MED25, CXXC1, BRAT1, KLF16, RASGRP2, LIN54, TRMT10C, HAPSTR1, ACACA, FERMT1, METTL17, RTTN, DICER1, CDK6, FAM50A, NDE1, UBE2S, HUS1, MRPL19, MRPS35, MYBPHL, CCDC6, CEP97,
TAF1D, NUP58, MRPS18C, SRSF9, SMARCA4, VPS52, TRIR, NDUFB2, MRPL17, CENPF, EPOP, KIF14, STAG2, PDCD5, SREBF1, NFKBIE, MRPL20, CAMLG, DPY19L2, ASCC3, USE1, IMMT, NAA35, BTAF1, VMA21,
NOTUM, CAND1, COMMD8, PABIR1, MRPL3, H3C11, SHOC2, DNAJC13, HIKESHI, RHOA, PYGM, PTCD1, KNTC1, VPS4A, ANGPTL6, GRHL2, SINHCAF, RAB7A, RAB5C, AURKAIP1, MRPS26, UBR5, SUZ12, SETDB1, MRPL12,
CHD8, PCM1, HEXIM1, FIS1, RRAGA, LENG1, NASP, SLC29A2, MLX, DMRTC2, MTF1, RILP, RAB10, E2F4, DOLK, OSBPL9, MRPL50, VEZT, SLC25A1, CCDC51, MRPS6, OXSM, IGLON5, TEKT4, HARS2,
WAC, RTRAF, BET1, VPS45, HIGD2A, TXNRD1, HK2, MED16, CDIN1, GRK2, GATC, MECR, CKS2, IBA57, MRPL22, LIN7C, PDF, OTUD5, UQCRB, TRUB2, COMMD6, BARHL2, FOSL1, SP2, RAPGEF1,
AJM1, TGFBRAP1, FARS2, MAP1LC3B, GRSF1, PARL, SEPTIN2, TACC3, STX4, PTDSS1, COX11, H4C4, MRPL23, STX10, SSBP1, H3C4, OR7G1, RGP1, NDUFAF4, PITRM1, PACS1, MRPL14, HSD17B10, MRPS2, MPHOSPH8,
ODR4, STRIP1, LIN9, PSME3, GTSE1, NSMCE2, MRPL48, TUFM, CYFIP1, IRS2, ARPP19, AARS2, RCC1L, GOLGA8N, TRNAU1AP, RNF40, PCDHGC3, NXT1, TECR, TBC1D10C, ATP5PF, MAPK1, COX18, PIGC, MRPS31,
TMEM230, GOLGA6B, TUBE1, C1D, NDUFA8, PRPF39, MEAF6, PPP6R3, TBX10, MARK2, PC, TOX4, MRPS28, YTHDF2, TWNK, UBA6, HNRNPA2B1, XYLT2, CPAP, DNLZ, RB1CC1, LARS2, MARCHF9, LENG8, RHBDF1,
ZNF593, SLC3A2, GOLGA7, TSC22D2, PARN, MRPL18, FLOT1, RSPH9, PPP6C, MEN1, MRPL24, GSTP1, RXRA, EFR3A, PYURF, EXOC8, NSMCE1, YIPF3, SIGLEC11, CHKA, PTK2, RCE1, TMIGD1, AMBRA1, DDA1,
REV3L, RPUSD3, UBE3D, H3-4, ZNHIT1, MRPL28, DPH2, LRRC37B, UQCR10, H3C3, NDUFAF7, UTP14A, MED24, MRPL9, PRDX2, RPRD1B, LGALS9B, DUOXA2, CORO6, CNOT9, MTERF3, TEN1, UBIAD1, SNRPA, METTL1,
C9orf78, B3GAT3, ZNF688, MRPL40, GTPBP8, KIFBP, RPUSD4, C18ORF21, MIIP, RAB6A, NDUFC1, RNF168, PPT2, COMMD3, RBM15, ITGAV, GMNN, CERS2, ISCA1, LRRC37A2, JUNB, NACC1, FKBP1A, POT1, COA5,
LGALS9, HNRNPA1, RPP25L, ATG12, PPP1R3E, PDSS1, ZNF91

Gene set: BFTC-905
